Disease: adrenal cortical adenoma
Species: Danio rerio
Database: Alliance of Genome Resources disease annotations
Description: An adrenal adenoma that is a benign tumor of the adrenal cortex.
Identifier: DOID:0050891
Synonyms: adrenal cortical adenomas; adrenocortical adenoma; adrenocortical adenomas; Conn's disease; Conn Adenoma; Conn adenomas
Parent terms: is a adrenal adenoma; is a Adrenal Cortex Neoplasms
Evidence codes: IEA electronic annotation

Associated genes (3):
- cyp11c1 (cytochrome P450, family 11, subfamily C, polypeptide 1): marker via orthology, IEA based on CYP11B1 (Hsa), CYP11B2 (Hsa)
- prkacab (protein kinase, cAMP-dependent, catalytic, alpha, genome duplicate b): implicated via orthology, IEA based on PRKACA (Hsa)
- prkacaa (protein kinase, cAMP-dependent, catalytic, alpha, genome duplicate a): implicated via orthology, IEA based on PRKACA (Hsa)
